Organism: Saccharomyces cerevisiae S288C
Source: Saccharomyces Genome Database phenotype annotations

Genes whose perturbation gives this phenotype (1):
- FPS1 (Fps1p): null, classical genetics, high pressure (25MPa), severe growth defect at 25MPa indicating sensitivity to high pressure PMID:37379203

Phenotype: hydrostatic pressure resistance: decreased (glycerol)
Parent terms: is a hydrostatic pressure resistance: decreased
